Cartilage progenitor Cell, Meniscus
Homo sapiens, CellMarker 2.0

Cell Ontology: CL:0000138
Papers: Single-cell RNA-seq analysis identifies meniscus progenitors and reveals the progression of meniscus degeneration. Annals of the rheumatic diseases 2019 (PMID 31871141)
Tissue: Meniscus
Condition: normal

Marker genes (2):
- CDK1 (cyclin dependent kinase 1): experiment (PMID 31871141)
- BIRC5 (baculoviral IAP repeat containing 5): experiment (PMID 31871141)
